GO term: apical plasma membrane
Species: Candida albicans SC5314
Database: Gene Ontology annotations
Description: The region of the plasma membrane located at the apical end of the cell.
Identifier: GO:0016324
Parent terms: is a plasma membrane region; part of apical part of cell
Aspect: cellular component
Evidence codes: IBA biological aspect of ancestor

Genes annotated directly (1):
- CAALFM_C306710WA (uncharacterized protein): is active in, IBA
